# intracellular signal transduction involved in g1 dna damage checkpoint

Organism: Homo sapiens
Source: Harmonizome dataset GO Biological Process Annotations
Set type: biological process
Association: gene-biological process associations from curated gene annotations
Measurement: association by literature curation

Any intracellular signal transduction that is involved in G1 DNA damage checkpoint. (Gene Ontology, GO_1902400)

Genes (65):
ATM, CASP2, CDK2, CDKN1A, CDKN1B, COP1, CRADD, GML, GTSE1, MDM2, MUC1, PIDD1, PML, PRKDC, PSMA1, PSMA2, PSMA3, PSMA4, PSMA5, PSMA6, PSMA7, PSMA8, PSMB1, PSMB10, PSMB11,
PSMB2, PSMB3, PSMB4, PSMB5, PSMB6, PSMB7, PSMB8, PSMB9, PSMC1, PSMC2, PSMC3, PSMC4, PSMC5, PSMC6, PSMD1, PSMD10, PSMD11, PSMD12, PSMD13, PSMD14, PSMD2, PSMD3, PSMD4, PSMD5, PSMD6,
PSMD7, PSMD8, PSMD9, PSME1, PSME2, PSME3, PSME4, PSMF1, RPS27A, SOX4, TP53, TRIAP1, UBA52, UBB, UBC

Link: http://amigo.geneontology.org/amigo/term/GO:1902400
